Organism: Homo sapiens
Source: Harmonizome dataset HMDB Metabolites of Enzymes
Set type: metabolite
Association: protein-metabolite associations by manual literature curation
Measurement: association by literature curation

Genes (34):
LIPG, CETP, APOE, PNLIP, CES1, MOGAT1, APOA4, CD36, DGAT1, LIPA, MGLL, CPT1A, DGAT2, APOA5, LIPE, SLC27A1, PNPLA3, CEL, LPL, PNLIPRP2, CPT1B, MOGAT3, MTTP, MOGAT2, PLB1,
P4HB, APOB, APOC3, APOA1, LIPF, LIPC, PNLIPRP1, PNPLA4, CPT2

Set: TG(24:0/20:3n6/20:3n6)
Link: http://www.hmdb.ca/metabolites/HMDB47449
